# NADH dehydrogenase complex (GO:0030964)

Organism: Homo sapiens
Source: miEAA, GO Annotations indirect mature

microRNAs (3):
- hsa-miR-760
- hsa-miR-99a-5p
- hsa-let-7e-5p
